Organism: Homo sapiens
Source: miEAA, NPInter mature

microRNAs (50):
- hsa-miR-103a-2-5p
- hsa-miR-106a-3p
- hsa-miR-106b-3p
- hsa-miR-107
- hsa-miR-1264
- hsa-miR-130b-3p
- hsa-miR-137-3p
- hsa-miR-142-3p
- hsa-miR-17-3p
- hsa-miR-1912-3p
- hsa-miR-202-3p
- hsa-miR-20a-3p
- hsa-miR-20b-3p
- hsa-miR-223-3p
- hsa-miR-224-5p
- hsa-miR-300
- hsa-miR-302a-3p
- hsa-miR-3130-3p
- hsa-miR-3159
- hsa-miR-331-3p
- hsa-miR-337-3p
- hsa-miR-338-3p
- hsa-miR-340-3p
- hsa-miR-340-5p
- hsa-miR-346
- hsa-miR-381-3p
- hsa-miR-410-3p
- hsa-miR-4251
- hsa-miR-4282
- hsa-miR-4310
- hsa-miR-4324
- hsa-miR-506-3p
- hsa-miR-513a-3p
- hsa-miR-514a-3p
- hsa-miR-514b-3p
- hsa-miR-519d-3p
- hsa-miR-520g-3p
- hsa-miR-520h
- hsa-miR-526b-3p
- hsa-miR-542-3p
- hsa-miR-548a-3p
- hsa-miR-548d-3p
- hsa-miR-548m
- hsa-miR-548t-5p
- hsa-miR-5590-3p
- hsa-miR-580-3p
- hsa-miR-628-3p
- hsa-miR-634
- hsa-miR-924
- hsa-miR-93-3p

microRNA set: LEPROT
